# HES1 (hes family bHLH transcription factor 1)

Organism: Homo sapiens
Source: ChEA3 tissue library, osteoblast
Content: genes co-expressed with the factor in samples of this tissue

Co-expressed genes (299):
EDNRA, COL5A3, ZNF469, NOTCH3, RP11-989E6.13, ARHGAP42, SNAI2, ELN, SLC1A4, CREB3L1, KCTD15, IL4R, JAG1, PRMT2IP, POLR3D, MTMR2, SDC2, JADE3, FOXC2, E2F3, TFCP2, MEX3B, PJA1, MMP16, LINC02693,
STK32B, RSU1, CTC-756D1.1, TRAM1L1, OLFM2, RNF152, TAGLN, PYGB, CHSY3, ABC13-47488600E17.1, TUBB2A, SLC38A12, ARPC5, RIOX2, MSC, FCRLA, NPTN, SLC27A4, GTF2F2P1, TMEM268, CAP1, TRPC3, PIGW, YARS1, EDA,
PYCR1, EN1, FCRLB, SRPRB, SPARC, SLC25A1P5, RP11-214K3.25, TPM4, SLC25A15, WDR1, DSTN, COX10, SLC7A1, MYL9, OSTF1, OSBPL6, DIP2C, HSPA8P4, TDG, ACTR3, AKAP1, CDR1, RP11-729L2.2, H1-9P, SMURF1,
ZBED4, LPCAT4, DYNC1LI1, GLIPR2, ENPEP, ARPC2, CDR2L, TGFB1I1, CDC42EP1, DDX21, KLHL42, BLTP3A, XYLT1, SLC12A6, UGDH, COL5A2, MTHFD2, ACTN1, ACTR2, ADAMTS2, C5orf24, ARCN1, CD276, PCK2, ARSJ,
ARHGAP24, SLAIN2, PLBD1, FKBP14, CALM1, MICALL1, ALDH1A3, BICD2, ARHGEF2, RP11-343C2.11, FMNL3, MARS1, FAM27E3, CCNJ, ANK1, ARHGAP17, ACTA2, MSRB3, SELENOS, SERPINH1, PCYT1A, LASP1, SPDYE15, VASP, MSN,
C19orf73, MTMR9, PPFIA2, KCNQ5, SH3KBP1, BACH2, SBDS, PDE3A, KRT8P12, FERMT2, PRKAR2A, NIPA2, SARS1, CTA-253N17.1, WBP1LP2, ERG, R3HDM4, SMIM13, OTUD7A, BZW1P2, ANKRD11, CYTH3, ANO6, SMC6, GLI1,
AC112497.1, STK24, ID4, FAM222A, TTYH2, INHBA, YIF1B, PUM3, NARS1, YWHAH, TRAK1, CCNYL1, RP11-73M18.2, SEPTIN5, PKP1, ZNF532, CTC-429P9.4, RDX, HYOU1, YRDC, RPSAP70, RHOC, EMILIN2, PHGDH, LRRC8A,
FHL3, SLC1A5, ISG20L2, RP11-56M3.1, AIMP2, CCDC102B, SH3PXD2B, GPC1, AGK, POM121B, NKIRAS2, GNA12, TARS1, C17orf100, POSTN, TMEM92, BEND3, AC108463.2, YME1L1, RTL3, ZNF155, SEC24D, MBLAC2, LRP4, SCAMP3,
TAF5L, AKT3, NREP, STMP1, WSB2, STRAP, ARL8A, MAGED2, PLEKHO1, CD93, AC006449.1, AC006449.2, SASH1, FGFRL1, TIMM44, ADAM22, AMOTL1, SLC25A13, NUDT10, CCNJL, ELOVL1, NTN4, MAMLD1, ZBTB21, OPCML,
VSTM4, RAB7B, FCF1P2, AC105052.1, PLA2G4A, DPY19L2P5, TGIF2-RAB5IF, SH3RF3, SDAD1, GALNT2, TGFB3, CHMP7, DACT1, MSX2, RASA3, OGFOD1, KMT5A, SLCO1C1, HNRNPCP1, MAP10, SGPL1, TSSK5P, ZFP69B, ZFP69, LSM11,
SRF, ERFE, RP11-874G11.1, ELFN1, PLS3, PREB, XXYLT1, GPAT4, ELMO2, GUCY2C, SLC18A2, ATXN1L, GOLT1B, NDEL1, NUDT11, CYB5R2, AADAT, RRBP1, KPNA3, PLCB1, BNIP3P17, H3P6, LMX1B, TES, YWHAG,
B3GLCT, ZNF670, RP11-505K9.4, UBE3C, DSP, WDR41, HAPLN3, DLAT, NPAS4, RAB23, REM1, RP11-79D8.2, TSEN15, SNX12, ADCK1, HTR7, B3GALT6, AL928654.7, PDCD11, PIGM, LTC4S, AMMECR1, WNK3, ACVR1
